Organism: Homo sapiens
Source: Enrichr library Rummagene transcription factors
Set type: gene sets mined from supplementary tables of open-access papers
Resource: https://rummagene.com/

Genes (193):
AASS, ABAT, ACP2, ACVR1B, ADRA2C, ADRB1, AGO3, ALKBH7, ARL4C, ARPC1B, ASCL2, ASIC2, ATP6V1A, BARX1, BEST3, BTBD10, C1R, CA5B, CABLES1, CACNG5, CAPN13, CBLC, CCDC85B, CCN5, CD5,
CEMIP, CHL1, CHST15, CIB1, CLDN3, CLMP, CLTRN, COL4A4, COL8A2, COLEC12, COMP, CORO2B, CPXM2, CTDSP1, CTSZ, CYBA, CYS1, DACH2, DDX19A, DIO2, DIXDC1, ENTR1, EPHA8, ETNK1, F12,
FAIM2, FAM124A, FAM20A, FAM20C, FBXO45, FNDC5, FOXJ3, FSTL4, FXYD1, G0S2, GABRA1, GABRA2, GAD1, GPAA1, GPR137C, GPX3, GRAMD2B, GRIN1, HDHD5, HHATL, HSD3B7, IBA57, IER5L, IL2RG, IL6,
ITGB5, JCHAIN, JOSD2, KAZN, KLC3, KPNA7, LIF, LRRC37A, LRRC37A2, LRRC37A3, LRRC37B, METRNL, MIS18BP1, MNS1, MT1X, MT2A, MYOM1, MYRIP, MZT1, N4BP1, NAB1, NOTUM, NR1H2, NSG1, NT5E,
NTN1, NUF2, OPRD1, PAX5, PDHX, PDLIM5, PDZD2, PDZD8, PDZRN3, PERP, PHLDA2, PKIB, PLCXD2, PLEKHA4, PLIN3, PPP1R1A, PRKCH, PTCHD1, PTEN, PTGIS, PTH2R, PTP4A3, PTPN3, PTTG1IP, RAB39A,
RAMP3, RASGRP1, RBBP8, REEP1, REX1BD, RHOT1, RIPOR2, RNF2, ROR2, RPL39L, RPLP2, RPRD1A, RRAGD, S100A10, SBK3, SCARA5, SCYL2, SELENOO, SELPLG, SERPINF1, SFRP4, SIGMAR1, SLAIN2, SLC2A5, SLC38A8,
SLC39A4, SLC47A1, SLC47A2, SMAD9, SMOC2, SMTN, SPIRE1, SPON1, SRL, SSTR5, STBD1, STC2, STXBP5L, SULF2, SV2B, SYBU, SYNDIG1, SYT12, SYT13, TBC1D4, TENT4B, TFCP2L1, TGFBR3, TGM2, THSD7A,
TMEM150C, TMEM92, TOGARAM1, TSKU, TSPO, TTYH3, TUBB2B, TYMP, UNC5D, VASH2, VPS37A, WAC, WDR13, WFIKKN2, WIPF3, ZMYM5, ZNF451, ZNF697

Gene set: PMC9927941-jci-133-163612-s045.xlsx-Sheet1-Table S11 DEGs With A PAX5 Binding Motif As Identified By Pscan PAX5
Study: PMC9927941
